Organism: Mus musculus
Source: Enrichr library MGI Mammalian Phenotype 2017
Set type: genes associated with a phenotype

Genes (9):
- Gata3 (GATA binding protein 3)
- Osr1 (odd-skipped related transcription factor 1)
- Esr1 (estrogen receptor 1 (alpha))
- Cyp26a1 (cytochrome P450, family 26, subfamily a, polypeptide 1)
- Ret (ret proto-oncogene)
- Pax2 (paired box 2)
- Mecom (MDS1 and EVI1 complex locus)
- Mycn (Mycn proto-oncogene, bHLH transcription factor)
- Ilk (integrin linked kinase)

Set: MP:0008487 abnormal mesonephros morphology
